12946996-Table2
Homo sapiens, Harmonizome dataset GeneSigDB Published Gene Signatures

Study: PMID:12946996
Link: http://genesigdb.org/genesigdb/signaturedetail.jsp?signatureId=12946996-Table2
Set type: PubMedID
Association: gene-PubMedID associations by PubMedID of publication reporting gene signature
Measurement: association by data aggregation

Genes (11):
- CAMK4 (calcium/calmodulin dependent protein kinase IV)
- NFAT5 (nuclear factor of activated T cells 5)
- FOSL1 (FOS like 1, AP-1 transcription factor subunit)
- NFKBIE (NFKB inhibitor epsilon)
- VAV3 (vav guanine nucleotide exchange factor 3)
- SLA (Src like adaptor)
- PAK1 (p21 (RAC1) activated kinase 1)
- JUNB (JunB proto-oncogene, AP-1 transcription factor subunit)
- CALM2 (calmodulin 2)
- NFATC1 (nuclear factor of activated T cells 1)
- FCER1A (Fc epsilon receptor Ia)
